Organism: Homo sapiens
Source: miEAA, miRTarBase mature

microRNAs (22):
- hsa-miR-142-3p
- hsa-miR-155-5p
- hsa-miR-17-5p
- hsa-miR-183-5p
- hsa-miR-203a-3p
- hsa-miR-21-5p
- hsa-miR-216b-5p
- hsa-miR-23a-3p
- hsa-miR-23b-3p
- hsa-miR-26b-5p
- hsa-miR-27a-3p
- hsa-miR-27b-3p
- hsa-miR-30e-5p
- hsa-miR-374a-5p
- hsa-miR-374b-5p
- hsa-miR-3925-3p
- hsa-miR-424-5p
- hsa-miR-431-5p
- hsa-miR-665
- hsa-miR-6755-3p
- hsa-miR-6818-3p
- hsa-miR-766-3p

microRNA set: SOCS6
